GATAD2A (GATA zinc finger domain containing 2A)
Homo sapiens, ChEA3 tissue library, ovary

Content: genes co-expressed with the factor in samples of this tissue

Co-expressed genes (300):
GRWD1, NCLN, EIF3B, PTBP1, SGTA, TRIM28, CLUH, RNF40, MAP2K2, RABL6, WDR5, ATAD3A, MICALL1, DAZAP1, XPO6, HGS, LMNB2, RECQL4, H2AX, RPUSD1, MRPS2, BOP1, UPF1, TMEM250, NLE1,
RPS6KA4, PRMT1, GIT1, HMGA1, DAPK3, LIG1, TEAD4, ARHGEF18, CTB-60B18.10, ZNF787, NOC4L, ABL1, TTLL12, SLC52A2, MAP7D1, ENTR1, GPRIN1, MCM5, SMTN, VARS1, CDC37, BRAT1, PSMD2, PHF19, HSF1,
TCOF1, RRP1, MED22, AGAP2, TONSL, SLX9, POLD1, ARHGDIA, AEN, TUBB4B, GEMIN4, IPO4, CHMP1A, GTF2F1, PKN3, PRRC2A, RRS1, PLK1, TOMM40, PLEC, HNRNPM, CENPO, B4GALT2, FBXL19, ZNF668,
BAX, LRRC59, EIF5A, NAT14, COTL1, ORAI1, RBM14, NUDC, DDX54, BAG6, SMARCA4, COLGALT1, MPDU1, CDC20, DNMT1, FSCN1, THOP1, DVL1, PHB1P9, CCDC86, RUVBL2, TMEM109, ZMYND19, RPL23AP64, PXN,
CEP131, CAD, SNAPC2, YKT6, CAVIN1, AP3D1, FBXW5, DOHH, UBE2S, VIM, SRM, MPRIP, SNRNP70, EDC4, EIF4A1, NELFB, CDC42EP2, SMG5, SIGMAR1, BORCS6, FLII, BATF3, POLR3H, SPINDOC, KLC1,
PPP5C, GJD3, CTB-50L17.10, MAPKAPK3, SHISA8, KCTD5, RRP7A, KHSRP, ZNF219, CDT1, RANGAP1, MRPL23, SURF6, HIRA, PERM1, PKMYT1, DNM2, TUBA1C, CALM3, OXCT2, SAE1, DHX16, PAQR4, SKIC2, VPS4A,
C11orf68, TMEM161A, IFRD2, SAPCD2, SYDE1, FOSL1, SIRT6, NFKBIL1, AP2S1, NMT1, TEX261, BCAR1, VAC14, CDCA4, ZC3H3, NKX2-8, TRAP1, SRRT, CCDC137, TMEM184B, AGPAT2, ZNF598, EGFL7, DUS1L, CCDC124,
STK40, UBE2SP2, SENP3, TOR4A, SPOUT1, LRRC20, PFN1, HSPBP1, PLD6, AKT1S1, NSMF, KPTN, PDLIM7, NDOR1, LRFN4, KIF18B, ZC3H18, RALY, PTGES2, SLC27A4, FOXM1, RNF166, ILF3, RNF126, MTA2,
MAZ, MAP4K2, LRRC14, PNP, GCN1, ELAC2, BCKDK, TIMM44, SNX18P26, E2F4, FXR2, RPS2, EWSR1, NIBAN2, POLDIP2, EEF1D, NPRL3, MAD1L1, CSNK1G2, PPM1G, GPS1, EHD1, FBXO31, SLC29A1, RUSC2,
SEPTIN9, KRTAP2-3, PELP1, EIF3G, BAP1, SNRPA, MAP1S, DEXI, MLLT1, CCT7, NRGN, VAT1, SMG6, VPS18, FAM168B, ESPL1, DRG2, EEF2, GNA11, NOP9, DGKZ, VOPP1, EIF4G1, THAP4, PHB1,
CLTB, RACK1, ARFGAP1, TRAF2, MRPL38, INCENP, ARHGAP23, ULBP3, EMC8, CCNF, PYCR3, MAF1, MRPL12, PDCD11, CHLSN, SLC9A1, CLMB, CRYBA2, NPLOC4, CTB-60B18.6, BCL2L2-PABPN1, TUFM, UHRF1, SCYL1, PA2G4,
PITX1, WDR18, BCL9L, PUSL1, SCRIB, MYO1C, BORCS8-MEF2B, ADISSP, LASP1, TSPAN4, PPRC1, TUBG1, TCHP, PPIF, GNA15, GAPDH, CGB3, WRAP53, SNX8, PMPCA, CIZ1, DDX56, TMEM171, RING1, SENP3-EIF4A1
